Salmonella enterica subsp. enterica serovar Newport str. SL254: curated Gene Ontology annotations
Source: UniProt-GOA
Evidence codes: ISS sequence or structural similarity

extracellular region (cellular component, GO:0005576)
- sopA (E3 ubiquitin-protein ligase SopA): located in, ISS

glycerol kinase activity (molecular function, GO:0004370)
- glpK (Glycerol kinase): enables, ISS

magnesium ion binding (molecular function, GO:0000287)
- cof (HMP-PP phosphatase): enables, ISS

phosphatase activity (molecular function, GO:0016791)
- cof: enables, ISS

protein homodimerization activity (molecular function, GO:0042803)
- hemF (Oxygen-dependent coproporphyrinogen-III oxidase): enables, ISS

ribonucleoside triphosphate phosphatase activity (molecular function, GO:0017111)
- yjjX (Inosine/xanthosine triphosphatase): enables, ISS

ubiquitin-protein transferase activity (molecular function, GO:0004842)
- sopA: enables, ISS

glycerol metabolic process (biological process, GO:0006071)
- glpK: involved in, ISS

protein ubiquitination (biological process, GO:0016567)
- sopA: involved in, ISS
